REPIN1 (replication initiator 1)
Homo sapiens, ChEA3 tissue library, all tissues

Content: genes co-expressed with the factor in samples of this tissue

Co-expressed genes (300):
INTS1, PRRC2A, CLUH, U2AF2, SCAF1, ATXN2L, SLC4A2, MAZ, UPF1, ANAPC2, BAG6, TMEM259, KHSRP, ZNF865, PPP6R1, PCNX3, NELFB, SCRIB, IRAK1, DNM2, AKT1, GNB2, VARS1, TAOK2, TRIM28,
MOGS, PRPF19, NCOR2, EEF2, RAVER1, INPPL1, PTBP1, SBF1, SYMPK, HCFC1, HNRNPUL1, KDM5C, CENPB, TRAF7, APH1A, CAPN15, HNRNPL, ESRRA, SMG5, PTPA, ERF, LONP1, SREBF2, PRR12, TCF3,
SEPTIN9, RUSF1, BTBD2, SF3A2, SNRNP70, HIRA, AP3D1, PIEZO1, HDGF, GCN1, CHERP, CSNK1G2, MGAT4B, ZNF768, GANAB, STRN4, EIF3B, SH3GLB2, PRKCSH, FBRSL1, EIF4G1, ZMIZ2, SREBF1, ZNF598, REXO1,
NACC1, NUMA1, ZC3H7B, CIC, MTA1, SDF4, POM121, LRP5, NUP210, PHRF1, SMARCD2, SF1, TMEM129, CIZ1, FBXL19, DVL1, ZNF316, CCAR2, FBRS, DCAF15, POLRMT, ATN1, ARFGAP1, PTPN23, MINK1,
CPSF1, DDX54, KIAA2013, USP19, SRRM2, CARM1, RAI1, SEC16A, DUS1L, SLC2A4RG, UBTF, PLXNB2, MLLT1, XAB2, NOP9, FASTK, IRF2BP1, FASN, TBC1D9B, SART1, PFKL, TRAF4, BLTP2, CNOT3, NEURL4,
GAK, ATAD3A, PKN1, SZRD1, UBA1, ZNF787, SRRT, PKD1P1, ATP13A1, MKNK2, SYVN1, DAZAP1, USF2, ACIN1, LENG8, CLASRP, AKT1S1, ANKRD52, SLC38A10, TAF1C, RAB1B, ERGIC1, ILF3, INCENP, SLC25A10,
TNRC18, RNF187, RP11-958N24.1, MYBBP1A, CLCN7, KLF16, ATXN7L3, PSMD3, SUPT5H, ADAM15, POLD1, CEP170B, PRPF8, CPSF7, NFE2L1, NHSL3, GRINA, HNRNPUL2, AGPAT3, DVL3, KAT2A, LMNB2, OGFR, EIF4H, STK11,
CAPNS1, KMT2B, VPS51, PTGES2, RPS6KA4, INO80E, SLC39A7, NOP53, RHOT2, CLPTM1, PPP1R16A, OGDH, CTDNEP1, EPN1, AGRN, CMTR1, SRCAP, GRK2, AP1B1, TNPO2, ACTN4, DHX37, PPP1R12C, RNF40, GATAD2A,
SUPT6H, E2F1, CAPN1, FBXL6, MARK2, TAF15, RAB35, THOP1, MAP2K2, TLE5, SMPD4, MBD3, SLC12A7, ACADVL, SND1, SENP3, GSK3A, CORO1B, FAM120A, SETD1A, MTA2, ZNF777, MAP3K11, TRRAP, HDAC10,
SEC61A1, SCYL1, PRRC2B, WDR6, RPL8, DOT1L, SMARCD1, TNK2, MEN1, TYK2, PBX2, ZDHHC8, UBQLN4, INF2, ENGASE, DPP7, MLLT6, FBXW5, SKIC2, MED25, MYH14, SACK1H, NCLN, SNRNP200, BSG,
WDR81, PGAP6, LRRC45, BCAR1, CANT1, TMEM250, ACAP3, NDOR1, LARP1, GNB1, GLYR1, FGFRL1, GTF3C1, LZTS2, USP5, AKT2, SH2B1, WDTC1, MAN2C1, TMUB1, HDLBP, CHTF18, SAPCD2, ARHGEF16, ZNF282,
MLEC, CDC37, NUCB1, CSK, PIK3R2, MAPKAPK2, SSRP1, TTLL12, PCYT2, MID1IP1, CABIN1, RXRA, GIT1, RALY, PPAN-P2RY11, CHMP4B, SLC1A5, P4HB, FOXP4, CPTP, CHPF2, H2AX, PPP1R9B, UBE2M, NOC2L
